neratinib
Homo sapiens, DrugCentral

Targets (103):
- ABL1 (ABL proto-oncogene 1, non-receptor tyrosine kinase): pKd 5.22; kinase
- AXL (AXL receptor tyrosine kinase): pKd 6.72; kinase
- BLK (BLK proto-oncogene, Src family tyrosine kinase): pKd 7.07; kinase
- BTK (Bruton tyrosine kinase): pKd 6.8; kinase
- CAMK1D (calcium/calmodulin dependent protein kinase ID): pKd 5.25; kinase
- CDK16 (cyclin dependent kinase 16): pKd 5.64; kinase
- CDK7 (cyclin dependent kinase 7): pKd 5.29; kinase
- CHEK1 (checkpoint kinase 1): pKd 5.24; kinase
- CHEK2 (checkpoint kinase 2): pKd 6.07; kinase
- CSF1R (colony stimulating factor 1 receptor): pKd 6.17; kinase
- CSK (C-terminal Src kinase): pKd 6.26; kinase
- CSNK1E (casein kinase 1 epsilon): pKd 6.54; kinase
- CSNK1G2 (casein kinase 1 gamma 2): pKd 5.18; kinase
- CSNK1G3 (casein kinase 1 gamma 3): pKd 5.11; kinase
- DSTYK (dual serine/threonine and tyrosine protein kinase): pKd 5.19; kinase
- EGFR (epidermal growth factor receptor): inhibitor; mechanism of action; pIC50 7.036; kinase
- EIF2AK4 (eukaryotic translation initiation factor 2 alpha kinase 4): pKd 7.02; kinase
- EPHB6 (EPH receptor B6): pKd 5.55; kinase
- ERBB2 (erb-b2 receptor tyrosine kinase 2): inhibitor; mechanism of action; pIC50 7.229; kinase
- ERBB3 (erb-b2 receptor tyrosine kinase 3): pKd 8.11; kinase
- ERBB4 (erb-b2 receptor tyrosine kinase 4): inhibitor; mechanism of action; pKd 8.62; kinase
- FER (FER tyrosine kinase): pKd 6.29; kinase
- FES (FES proto-oncogene, tyrosine kinase): pKd 6.23; kinase
- FGR (FGR proto-oncogene, Src family tyrosine kinase): pKd 5.72; kinase
- FLT3 (fms related receptor tyrosine kinase 3): pKd 5.51; kinase
- FYN (FYN proto-oncogene, Src family tyrosine kinase): pKd 5.19; kinase
- GAK (cyclin G associated kinase): pKd 6.6; kinase
- HCK (HCK proto-oncogene, Src family tyrosine kinase): pKd 6.31; kinase
- HIPK4 (homeodomain interacting protein kinase 4): pKd 5.82; kinase
- INSR (insulin receptor): pKd 5.52; kinase
- INSRR (insulin receptor related receptor): pKd 5.34; kinase
- IRAK1 (interleukin 1 receptor associated kinase 1): pKd 5.64; kinase
- JAK3 (Janus kinase 3): pKd 5.7; kinase
- KDR (kinase insert domain receptor): pIC50 6.07; kinase
- LCK (LCK proto-oncogene, Src family tyrosine kinase): pKd 6.92; kinase
- LYN (LYN proto-oncogene, Src family tyrosine kinase): pKd 6.09; kinase
- MAP2K1 (mitogen-activated protein kinase kinase 1): pKd 7.85; kinase
- MAP2K2 (mitogen-activated protein kinase kinase 2): pKd 7.59; kinase
- MAP2K5 (mitogen-activated protein kinase kinase 5): pKd 7.2; kinase
- MAP2K7 (mitogen-activated protein kinase kinase 7): pKd 6.28; kinase
- MAP3K10 (mitogen-activated protein kinase kinase kinase 10): pKd 5.34; kinase
- MAP3K11 (mitogen-activated protein kinase kinase kinase 11): pKd 5.24; kinase
- MAP3K12 (mitogen-activated protein kinase kinase kinase 12): pKd 6.43; kinase
- MAP3K13 (mitogen-activated protein kinase kinase kinase 13): pKd 6.13; kinase
- MAP3K19 (mitogen-activated protein kinase kinase kinase 19): pKd 7.8; kinase
- MAP3K2 (mitogen-activated protein kinase kinase kinase 2): pKd 6.35; kinase
- MAP3K20 (mitogen-activated protein kinase kinase kinase 20): pKd 5.82; kinase
- MAP3K3 (mitogen-activated protein kinase kinase kinase 3): pKd 6.89; kinase
- MAP3K4 (mitogen-activated protein kinase kinase kinase 4): pKd 7.41; kinase
- MAP3K9 (mitogen-activated protein kinase kinase kinase 9): pKd 5.27; kinase
- MAP4K1 (mitogen-activated protein kinase kinase kinase kinase 1): pKd 7.03; kinase
- MAP4K2 (mitogen-activated protein kinase kinase kinase kinase 2): pKd 6.66; kinase
- MAP4K3 (mitogen-activated protein kinase kinase kinase kinase 3): pKd 8.11; kinase
- MAP4K4 (mitogen-activated protein kinase kinase kinase kinase 4): pKd 6.48; kinase
- MAP4K5 (mitogen-activated protein kinase kinase kinase kinase 5): pKd 9.19; kinase
- MAPK10 (mitogen-activated protein kinase 10): pKd 5.6; kinase
- MAPK8 (mitogen-activated protein kinase 8): pKd 5.48; kinase
- MAST1 (microtubule associated serine/threonine kinase 1): pKd 5.26; kinase
- MELK (maternal embryonic leucine zipper kinase): pKd 5.8; kinase
- MERTK (MER proto-oncogene, tyrosine kinase): pKd 6.4; kinase
- MET (MET proto-oncogene, receptor tyrosine kinase): pKd 5.4; kinase
- MINK1 (misshapen like kinase 1): pKd 7.54; kinase
- MST1R (macrophage stimulating 1 receptor): pKd 5.08; kinase
- NEK2 (NIMA related kinase 2): pKd 6.6; kinase
- NEK3 (NIMA related kinase 3): pKd 5.62; kinase
- NUAK1 (NUAK family kinase 1): pKd 5.82; kinase
- NUAK2 (NUAK family kinase 2): pKd 6.85; kinase
- PAK1 (p21 (RAC1) activated kinase 1): pKd 6.68; kinase
- PAK2 (p21 (RAC1) activated kinase 2): pKd 7.1; kinase
- PAK6 (p21 (RAC1) activated kinase 6): pKd 5.13; kinase
- PRKD1 (protein kinase D1): pKd 6.09; kinase
- PRKD2 (protein kinase D2): pKd 5.96; kinase
- PRKD3 (protein kinase D3): pKd 5.62; kinase
- PTK2 (protein tyrosine kinase 2): pKd 5.72; kinase
- PTK2B (protein tyrosine kinase 2 beta): pKd 5.1; kinase
- RPS6KA1 (ribosomal protein S6 kinase A1): pKd 5.13; kinase
- RPS6KA2 (ribosomal protein S6 kinase A2): pKd 5.39; kinase
- SIK1 (salt inducible kinase 1): pKd 6.66; kinase
- SIK2 (salt inducible kinase 2): pKd 5.48; kinase
- SLK (STE20 like kinase): pKd 7.18; kinase
- SRC (SRC proto-oncogene, non-receptor tyrosine kinase): pKd 5.39; kinase
- STK10 (serine/threonine kinase 10): pKd 7.89; kinase
- STK17A (serine/threonine kinase 17a): pKd 6.47; kinase
- STK17B (serine/threonine kinase 17b): pKd 5.96; kinase
- STK24 (serine/threonine kinase 24): pKd 8.19; kinase
- STK25 (serine/threonine kinase 25): pKd 7.92; kinase
- STK26 (serine/threonine kinase 26): pKd 8.13; kinase
- STK3 (serine/threonine kinase 3): pKd 7.24; kinase
- STK32B (serine/threonine kinase 32B): pKd 5.19; kinase
- STK33 (serine/threonine kinase 33): pKd 6.03; kinase
- STK35 (serine/threonine kinase 35): pKd 5.35; kinase
- STK36 (serine/threonine kinase 36): pKd 5.28; kinase
- STK4 (serine/threonine kinase 4): pKd 6.57; kinase
- SYK (spleen associated tyrosine kinase): pKd 5.29; kinase
- TAOK3 (TAO kinase 3): pKd 5.38; kinase
- TEK (TEK receptor tyrosine kinase): pKd 5.52; kinase
- TIE1 (tyrosine kinase with immunoglobulin like and EGF like domains 1): pKd 6.41; kinase
- TNIK (TRAF2 and NCK interacting kinase): pKd 6.85; kinase
- TNK2 (tyrosine kinase non receptor 2): pKd 6.17; kinase
- TXK (TXK tyrosine kinase): pKd 5.32; kinase
- WEE1 (WEE1 G2 checkpoint kinase): pKd 5.39; kinase
- WEE2 (WEE2 oocyte meiosis inhibiting kinase): pKd 5.89; kinase
- YES1 (YES proto-oncogene 1, Src family tyrosine kinase): pKd 6.62; kinase
